ZNF658 (zinc finger protein 658)
Homo sapiens, ChEA3 tissue library, colon

Content: genes co-expressed with the factor in samples of this tissue

Co-expressed genes (300):
AK9, HAUS2, TUBGCP5, UBE3D, DTD2, LLPH, TAMM41, ERCC8, METTL14, DFFB, TTC5, EFCAB11, HYKK, CACUL1, TBC1D31, TRNT1, ALG9, LINS1, PRORP, MTHFD2L, ARID4B, ZNG1C, IMMP1L, POMK, GPATCH2L,
CDKAL1, POLR2D, HERC2P4, MMACHC, C17orf75, METTL15, DCAF4, HACE1, ASCC1, SDCCAG8, C12orf43, SDAD1, STX17, ZNF346, ECD, RP11-849H4.2, ZNF507, OGFOD1, PRPF40A, DR1, HAUS3, DDX20, ZFP64, SPRYD4, PSTK,
TTLL5, SDHAF4, HEMK2, ST7L, ZRANB3, ZNF649, SPRTN, ANAPC10, IFT74, ZNF786, PTPDC1, GPATCH2, POLR3A, PCBD2, GTF2E1, METTL2A, OSGEPL1, MORN1, PTPN4, POLE2, GATB, PPIL6, ALG11, NDUFAF6, COPS5,
INTS4, FSAF1, SMYD4, PIBF1, ZNF232, ZNF396, DCUN1D1, NDC1, ZNF181, STPG1, FHIT, ELF2, ZNG1F, CDH8, TSLIG1, RPL23AP82, ATG10, MRPL46, RAD51B, ZSCAN5A, CINP, SLC25A53, ELP4, TMLHE, CMSS1,
RP11-449H3.3, SLC25A15, DNAJC24, HDAC2, LIPT1, CCDC18, FLAD1, NR2C1, ZNF250, COMMD10, UTP11, MPLKIP, ZBTB3, ORC3, GRHL2, RSBN1L, MFSD8, SOCS4, ELOC, TBCK, PCDHB11, TTC17, ISCA1, NVL, PRMT3,
CWC22, GIN1, CRYZL1, GJB7, NSRP1, ZFR, ZNF627, AC009237.8, GCFC2, TRMT11, TIGD2, NAA16, MTARC1, RAB33B, MTHFD1, ZNHIT6, POFUT3, STAU2, H2BC15, SFXN5, SMIM8, RWDD2B, L3HYPDH, ZNF321P, ZSWIM1,
SLC38A6, ATP7A, SLC12A8, DUS4L, BET1, SUGT1, ZNF226, STOML1, DNAJC14, ZNF555, RP11-286N22.8, UTS2B, MINDY4, CCNT2, SRFBP1, ADAT1, CYB5R4, GPHN, RETREG3, WDR12, ZNF45, CDADC1, EXOSC3, TLL2, RPS27L,
IPO11, C1orf74, SGK3, ARB2A, SUPT3H, CNOT10, FRG1HP, PLRG1, ARL6IP6, GMCL1, QTMAN, POU2F1, MRPS17, NUP42, ZNF23, UTP23, SAR1B, NEK1, MTERF1, ZP3, ZBED5, TTPA, ARL17B, ALG6, EMC4,
ANKMY1, MIX23, H2BC4, ZNF586, TMX1, PEDS1, WDR41, STAM2, ARMCX5, RP11-244H3.4, RP3-449O17.1, RAD51C, MRFAP1L1, H3C8, SGTB, FAIM, RP11-474G23.1, PRORSD1P, FBXO16, BOLA3, DENND10, POLI, SLC35E2A, ALDH6A1, C1orf52,
CAAP1, SPTLC1, DHX35, SARNP, TTC33, OXNAD1, DHX36, METTL2B, ZSCAN16, SPEF2, KPNA1, SAAL1, FECH, CEP57L1, METTL5, EIF2B1, BBS1, DET1, ATF1, CCDC110, RP11-77K12.1, IQCK, WRN, MRPS30, ST3GAL6,
TENT2, DPP8, TMEM217, ZNF577, POLR2I, NOL11, PKN2, IRAK1BP1, METAP1, MBD5, CMC1, SYAP1, CEP152, FERRY3, EXOG, SLC25A51, PIGP, NAA30, CHAC2, CCDC7, UEVLD, PIN1, CDC37L1, RP11-1134I14.2, TCERG1,
SPIDR, OTUB1, H4C5, INIP, NUDT16L2P, TTLL4, RP11-371E8.4, SBDSP1, ZNF484, TMEM209, USP6NL, SLC29A3, RP11-315D16.2, IAH1, PHC3, H4C8, GTF3C5, CTC-487M23.8, H2BC7, KIAA1586, RFC5, EEF1E1, ABCC11, MAGOHB, CENPM
